# PMC3025764__F4

Organism: Homo sapiens
Source: Harmonizome dataset PFOCR Pathway Figure Associations 2024
Set type: pathway
Association: protein-pathway associations extracted from figures in published literature
Measurement: association by literature curation

Metabolic regulation by FOXO1 in skeletal muscle (Pathway Figure Optical Character Recognition, )

Genes (7):
TSC1 TSC2 PDK4 MTOR RXRA CD36 LPL

Study: PMC3025764
Link: https://pfocr.wikipathways.org/figures/PMC3025764__F4.html
